Bardet-Biedl syndrome 9
Xenopus laevis, Alliance of Genome Resources disease annotations

A Bardet-Biedl syndrome that has material basis in homozygosity or compound heterozygosity for mutations in the PTHB1 gene on chromosome 7p14.

Identifier: DOID:0110131
Synonyms: BBS9; BBS9-related ciliopathy; BBS9-related condition
Parent terms: is a Bardet-Biedl syndrome
Evidence codes: IEA electronic annotation

Associated genes (1):
- bbs9.L (Bardet-Biedl syndrome 9 L homeolog): implicated via orthology, IEA based on BBS9 (Hsa)
